Organism: Homo sapiens
Source: Orphanet rare diseases and associated genes

Associated genes (1):
- MAPKAPK3 (MAPK activated protein kinase 3): disease-causing germline mutation(s), PMID:26744326

Disease: Martinique crinkled retinal pigment epitheliopathy
A rare, genetic retinal disease characterized by characteristic "dried-out soil" fundus pattern due to diffuse deep white lines in the macula, to the level of the retinal pigment epithelium, which is slightly elevated and rippled. Macular exudation may be associated, and Bruch's membrane may be affected too. Occasionally, peripheral nummular pigmentary changes may be observed, associated with blindness. The lesions enlarge with time, with a preferential macular extension and confluence. Complications may include polypoidal choroidal vasculopathy, choroidal neovascularization or atrophic fibrous macular scarring that can lead to reduced visual acuity over time.
Identifier: ORPHA:466718
Parent terms: is a Rare genetic isolated progressive predominantly macular disorder; is a Rare isolated progressive predominantly macular disorder
